# regulation of proteasomal protein catabolic process

Organism: Sus scrofa
Source: Gene Ontology annotations
Aspect: biological process
Evidence codes: IBA biological aspect of ancestor; IEA electronic annotation

Any process that modulates the rate, frequency, or extent of the chemical reactions and pathways resulting in the breakdown of a protein or peptide by hydrolysis of its peptide bonds that is mediated by the proteasome.

Genes annotated directly (4):
- PSME2 (proteasome activator subunit 2): involved in, IBA
- BTRC (beta-transducin repeat containing E3 ubiquitin protein ligase): involved in, IBA
- PSME1 (proteasome activator subunit 1): involved in, IBA
- PSME3 (proteasome activator subunit 3): involved in, IEA; IBA

Genes annotated directly: involved in, IEA (17):
PSMA2 PSMB1 PSMA6 PSMB7 TMF1 PSMA1 PSMB2 PSMA5 PSMD14 APOE DNAAF4 PSMB4 PSMA4 NUDT15 RHBDF1 UCHL5 PSMB3

Further genes annotated to more specific terms (116):
SOCS4, PAQR3, HERPUD1, TMEM259, USP13, DAB2IP, UBQLN2, SOCS5, KAT2A, PLK3, UBQLN4, RAD23A, RPL11, CBX4, MTOR, PSMF1, TMTC3, CAMLG, ECSCR, RNFT1, PIAS1, CBFA2T3, STK33, STYX, PLK1,
USP7, ARAF, TRIB2, USP5, LIMK2, RACK1, KCNE2, DAB2, SIRT2, SH3RF2, CCAR2, CLU, ATXN3, FOXF2, CCDC6, DDRGK1, FBXO32, LAMP3, COP1, UBXN1, CSNK1D, OGT, NKD2, GNA12, USP25,
GLMN, TF, PSEN1, TRIB1, SVIP, OSBPL7, PRICKLE1, XPO1, N4BP1, TREM2, FBXW8, VCP, USP9X, NUPR1, GSK3A, SIRT6, RNFT2, MARCHF7, FBXW7, COMMD1, DDA1, BCAP31, BAG6, TRIM39, RBX1,
GIPC1, EIF3H, HSPA1A, USP14, LRRK2, TAF9, WAC, OPHN1, BAG2, NEURL3, TLK2, CDC20, CSNK1E, UBQLN1, NOP53, PABIR2, KLHL40, CDC20B, DESI1, AXIN2, PHF20L1, HFE, ALAD, AQP11, DET1,
USP38, MDM2, RNF180, AXIN1, HSPA1B, PRKCG, HAMP, MAP1A, PSMD10, USP19, TMX1, DVL1, NUB1, STUB1, RAD23B, PABIR1

Identifier: GO:0061136
Parent terms: is a regulation of protein catabolic process
Regulates: regulates proteasomal protein catabolic process
Child terms with annotated genes: regulation of proteasomal ubiquitin-dependent protein catabolic process (85); negative regulation of proteasomal protein catabolic process (39); positive regulation of proteasomal protein catabolic process (72); regulation of ERAD pathway (18)
